# Elevated expression in Esophageal basal cells (cell type)

Organism: Homo sapiens
Source: Human Protein Atlas

Genes (527):
- GAPDH: (cell type enhanced, 8938.4 nCPM)
- RTL8B (retrotransposon Gag like 8B): (cell type enhanced, 41.1 nCPM)
- TP53AIP1 (tumor protein p53 regulated apoptosis inducing protein 1): (cell type enhanced, 158.2 nCPM)
- PHB2: (cell type enhanced, 396.2 nCPM)
- MRTO4: (cell type enhanced, 127.6 nCPM)
- SOWAHC (sosondowah ankyrin repeat domain family member C): (cell type enhanced, 101.6 nCPM)
- NHP2: (cell type enhanced, 645.7 nCPM)
- CASP1 (caspase 1): (cell type enhanced, 56.1 nCPM)
- FOSL1: (cell type enhanced, 394.6 nCPM)
- RPL35: (cell type enhanced, 6504.0 nCPM)
- RACK1: (cell type enhanced, 5533.8 nCPM)
- CH25H: (cell type enhanced, 40.3 nCPM)
- CSRP2: (cell type enhanced, 354.9 nCPM)
- CDK4: (cell type enhanced, 181.0 nCPM)
- PHLDA3: (cell type enhanced, 156.5 nCPM)
- DAPL1: (cell type enhanced, 930.0 nCPM)
- FRMD6: (cell type enhanced, 263.4 nCPM)
- HPDL: (cell type enhanced, 8.0 nCPM)
- IL20RB: (cell type enhanced, 174.1 nCPM)
- WNT10A: (cell type enhanced, 25.7 nCPM)
- NBL1: (cell type enhanced, 254.9 nCPM)
- DSP: (cell type enhanced, 1428.6 nCPM)
- GRHL3: (cell type enhanced, 64.0 nCPM)
- PHF5A (PHD finger protein 5A): (cell type enhanced, 110.7 nCPM)
- CENPF (centromere protein F): (cell type enhanced, 104.6 nCPM)
- LY6D: (group enriched, 7329.2 nCPM)
- RPL11: (cell type enhanced, 10127.3 nCPM)
- AKR1C1 (aldo-keto reductase family 1 member C1): (cell type enhanced, 191.7 nCPM)
- UQCRH: (cell type enhanced, 1665.2 nCPM)
- PHB1: (cell type enhanced, 372.7 nCPM)
- TMEM134: (cell type enhanced, 296.1 nCPM)
- RRM2: (cell type enhanced, 170.2 nCPM)
- DBI: (cell type enhanced, 1821.2 nCPM)
- GPR87: (cell type enhanced, 74.4 nCPM)
- PDAP1: (cell type enhanced, 307.3 nCPM)
- POLR2E: (cell type enhanced, 335.1 nCPM)
- GRB7: (cell type enhanced, 142.9 nCPM)
- MDH2: (cell type enhanced, 563.5 nCPM)
- SLC7A1 (solute carrier family 7 member 1): (cell type enhanced, 308.4 nCPM)
- RRP9: (cell type enhanced, 55.7 nCPM)
- TKT: (cell type enhanced, 1040.5 nCPM)
- RPL7: (cell type enhanced, 5173.2 nCPM)
- RAPGEFL1: (cell type enhanced, 121.0 nCPM)
- NPM3: (cell type enhanced, 228.6 nCPM)
- NKX2-8: (cell type enhanced, 7.3 nCPM)
- PACSIN3: (cell type enhanced, 102.1 nCPM)
- PTN: (cell type enhanced, 476.7 nCPM)
- HMSD: (cell type enhanced, 8.9 nCPM)
- CBR3: (cell type enhanced, 205.5 nCPM)
- C1orf74: (cell type enhanced, 3.7 nCPM)
- COX4I1: (cell type enhanced, 2552.8 nCPM)
- COMT: (cell type enhanced, 599.6 nCPM)
- MRPL17: (cell type enhanced, 157.4 nCPM)
- ITGAE: (cell type enhanced, 152.1 nCPM)
- SLC38A5: (cell type enhanced, 32.7 nCPM)
- LSM7: (cell type enhanced, 491.0 nCPM)
- MRPS16: (cell type enhanced, 240.0 nCPM)
- LCE1C: (group enriched, 6.4 nCPM)
- RAB7B: (cell type enhanced, 54.3 nCPM)
- RPS13: (cell type enhanced, 6266.6 nCPM)
- MRGPRX3: (cell type enhanced, 3.5 nCPM)
- SAPCD2: (cell type enhanced, 12.6 nCPM)
- TEDC2: (cell type enhanced, 11.4 nCPM)
- GJB5: (cell type enhanced, 146.2 nCPM)
- FZD10: (cell type enhanced, 12.5 nCPM)
- RPL18A (ribosomal protein L18a): (cell type enhanced, 8943.5 nCPM)
- EBPL: (cell type enhanced, 383.8 nCPM)
- RPS4X: (cell type enhanced, 10837.1 nCPM)
- ATP5MC1: (cell type enhanced, 819.5 nCPM)
- RFC2: (cell type enhanced, 78.3 nCPM)
- OAS3 (2'-5'-oligoadenylate synthetase 3): (cell type enhanced, 32.9 nCPM)
- LRRC8E (leucine rich repeat containing 8 VRAC subunit E): (cell type enhanced, 21.4 nCPM)
- CDT1: (cell type enhanced, 53.5 nCPM)
- REEP4: (cell type enhanced, 87.6 nCPM)
- PDZD11: (cell type enhanced, 97.5 nCPM)
- DENND2C: (cell type enhanced, 539.7 nCPM)
- GJA3: (cell type enhanced, 2.5 nCPM)
- SNRPD1: (cell type enhanced, 554.5 nCPM)
- NT5C: (cell type enhanced, 203.3 nCPM)
- CENPX: (cell type enhanced, 428.8 nCPM)
- AP2S1: (cell type enhanced, 602.3 nCPM)
- GSDMC: (cell type enhanced, 1.5 nCPM)
- MIB2: (cell type enhanced, 217.0 nCPM)
- SACK1G: (cell type enhanced, 58.9 nCPM)
- F12: (cell type enhanced, 174.7 nCPM)
- PGLYRP4: (cell type enhanced, 5.8 nCPM)
- RPS18: (cell type enhanced, 19152.2 nCPM)
- KRT15: (cell type enhanced, 8444.0 nCPM)
- UBE2C (ubiquitin conjugating enzyme E2 C): (cell type enhanced, 179.4 nCPM)
- FAM110A: (cell type enhanced, 59.5 nCPM)
- KDF1 (keratinocyte differentiation factor 1): (cell type enhanced, 39.7 nCPM)
- PRXL2A: (cell type enhanced, 605.5 nCPM)
- ATP5MC3: (cell type enhanced, 1736.7 nCPM)
- CYP27B1: (cell type enhanced, 4.8 nCPM)
- TBX6: (cell type enhanced, 13.1 nCPM)
- PIMREG: (cell type enhanced, 9.9 nCPM)
- AKR1B10: (cell type enhanced, 569.2 nCPM)
- TXNDC17: (cell type enhanced, 1239.2 nCPM)
- BOLA3: (cell type enhanced, 210.6 nCPM)
- CCNB1: (cell type enhanced, 151.1 nCPM)
- RPS3: (cell type enhanced, 11756.5 nCPM)
- RPL18: (cell type enhanced, 6988.2 nCPM)
- PRELID1: (cell type enhanced, 589.0 nCPM)
- TLCD3A: (cell type enhanced, 48.3 nCPM)
- HES2: (cell type enhanced, 89.6 nCPM)
- WNT9A (Wnt family member 9A): (cell type enhanced, 50.9 nCPM)
- KIF20A: (cell type enhanced, 11.5 nCPM)
- PPA1: (cell type enhanced, 833.1 nCPM)
- RPS7: (cell type enhanced, 5851.9 nCPM)
- FAT2: (cell type enhanced, 54.0 nCPM)
- SNAI2: (cell type enhanced, 40.0 nCPM)
- MYC: (cell type enhanced, 309.2 nCPM)
- ADGRF4: (cell type enhanced, 19.6 nCPM)
- COL17A1: (cell type enhanced, 151.4 nCPM)
- CENPM: (cell type enhanced, 72.7 nCPM)
- MAP3K6: (cell type enhanced, 30.7 nCPM)
- WDR18: (cell type enhanced, 114.6 nCPM)
- TNS4: (cell type enhanced, 265.4 nCPM)
- CDCA3: (cell type enhanced, 36.8 nCPM)
- TRMT112: (cell type enhanced, 609.4 nCPM)
- PYCARD: (cell type enhanced, 257.9 nCPM)
- UBE2T: (cell type enhanced, 68.2 nCPM)
- PSAT1: (cell type enhanced, 88.3 nCPM)
- IMPA2: (cell type enhanced, 477.5 nCPM)
- MROH2A (maestro heat like repeat family member 2A): (cell type enhanced, 5.0 nCPM)
- ZBED2: (cell type enhanced, 12.4 nCPM)
- CEP55: (cell type enhanced, 26.9 nCPM)
- FOXM1: (cell type enhanced, 25.8 nCPM)
- RTL8A (retrotransposon Gag like 8A): (cell type enhanced, 148.2 nCPM)
- PHGDH: (cell type enhanced, 209.4 nCPM)
- SLC25A3: (cell type enhanced, 1205.5 nCPM)
- KRT75 (keratin 75): (cell type enhanced, 1.5 nCPM)
- DKC1: (cell type enhanced, 147.9 nCPM)
- HBEGF: (cell type enhanced, 246.4 nCPM)
- RGS14: (cell type enhanced, 147.8 nCPM)
- RPP25: (cell type enhanced, 38.4 nCPM)
- SACK1F: (cell type enhanced, 57.8 nCPM)
- KLC3: (cell type enhanced, 59.9 nCPM)
- PTTG1: (cell type enhanced, 520.4 nCPM)
- KLRG2: (cell type enhanced, 19.0 nCPM)
- CD164L2: (cell type enhanced, 27.0 nCPM)
- RAN: (cell type enhanced, 1497.6 nCPM)
- FERMT1: (cell type enhanced, 133.7 nCPM)
- EGFL6 (EGF like domain multiple 6): (cell type enhanced, 28.6 nCPM)
- SDC1: (cell type enhanced, 407.2 nCPM)
- RPL27: (cell type enhanced, 4678.8 nCPM)
- LSM3 (LSM3 homolog, U6 small nuclear RNA and mRNA degradation associated): (cell type enhanced, 525.9 nCPM)
- UQCRHL: (cell type enhanced, 14.8 nCPM)
- MAPK13: (cell type enhanced, 159.7 nCPM)
- FGFBP1: (cell type enhanced, 763.9 nCPM)
- DEPDC1: (cell type enhanced, 27.0 nCPM)
- STOML2: (cell type enhanced, 374.6 nCPM)
- ENO1: (cell type enhanced, 2585.6 nCPM)
- NUDT15: (cell type enhanced, 84.9 nCPM)
- HROB: (cell type enhanced, 13.2 nCPM)
- SKA3 (spindle and kinetochore associated complex subunit 3): (cell type enhanced, 22.1 nCPM)
- STAP2: (cell type enhanced, 160.2 nCPM)
- LSM5: (cell type enhanced, 384.8 nCPM)
- KRT32: (cell type enriched, 37.6 nCPM)
- COA6: (cell type enhanced, 150.7 nCPM)
- SDR42E1: (cell type enhanced, 14.1 nCPM)
- MRPS2: (cell type enhanced, 108.8 nCPM)
- SNRPF: (cell type enhanced, 643.8 nCPM)
- GTSE1: (cell type enhanced, 32.4 nCPM)
- CCDC86: (cell type enhanced, 40.9 nCPM)
- POLD2: (cell type enhanced, 239.8 nCPM)
- PLEK2: (cell type enhanced, 73.7 nCPM)
- MRPS26: (cell type enhanced, 244.3 nCPM)
- RPLP1 (ribosomal protein lateral stalk subunit P1): (cell type enhanced, 20047.4 nCPM)
- TUBA1C: (cell type enhanced, 703.3 nCPM)
- CXCL14: (cell type enhanced, 792.3 nCPM)
- POLR3K: (cell type enhanced, 75.5 nCPM)
- NAA20: (cell type enhanced, 394.4 nCPM)
- TTLL12: (cell type enhanced, 96.5 nCPM)
- CDC6: (cell type enhanced, 24.6 nCPM)
- CRYBG2: (cell type enhanced, 47.7 nCPM)
- CALML3 (calmodulin like 3): (group enriched, 1688.8 nCPM)
- PSMB5: (cell type enhanced, 490.4 nCPM)
- WNT7B: (cell type enhanced, 30.5 nCPM)
- ANXA8: (cell type enhanced, 35.3 nCPM)
- GRWD1: (cell type enhanced, 59.7 nCPM)
- LGALS7: (group enriched, 296.1 nCPM)
- RPSA: (cell type enhanced, 4756.0 nCPM)
- TPD52L1: (cell type enhanced, 426.6 nCPM)
- GAL3ST4: (cell type enhanced, 10.6 nCPM)
- IRX4: (cell type enhanced, 32.1 nCPM)
- PLP2: (cell type enhanced, 1130.9 nCPM)
- COA3: (cell type enhanced, 386.0 nCPM)
- DNASE1L3: (cell type enhanced, 71.9 nCPM)
- KRT5: (group enriched, 12161.5 nCPM)
- SNRPB: (cell type enhanced, 669.5 nCPM)
- TP63: (cell type enhanced, 231.3 nCPM)
- NDUFB9: (cell type enhanced, 813.4 nCPM)
- GADD45GIP1: (cell type enhanced, 569.5 nCPM)
- COX7B: (cell type enhanced, 1257.4 nCPM)
- CENPA: (cell type enhanced, 43.2 nCPM)
- TK1: (cell type enhanced, 187.9 nCPM)
- SOX15: (cell type enhanced, 203.3 nCPM)
- MRPL37: (cell type enhanced, 191.0 nCPM)
- SIGMAR1: (cell type enhanced, 96.4 nCPM)
- NECTIN1: (cell type enhanced, 180.7 nCPM)
- PERP: (cell type enhanced, 3681.7 nCPM)
- BNC1: (cell type enhanced, 54.9 nCPM)
- DMAC2: (cell type enhanced, 77.5 nCPM)
- MRPL13: (cell type enhanced, 209.2 nCPM)
- LAD1: (cell type enhanced, 61.8 nCPM)
- RPS19: (cell type enhanced, 11343.2 nCPM)
- BDKRB1: (cell type enhanced, 19.3 nCPM)
- RPS6: (cell type enhanced, 14205.9 nCPM)
- NOP16: (cell type enhanced, 235.1 nCPM)
- IDH3B: (cell type enhanced, 168.4 nCPM)
- RPL10A: (cell type enhanced, 7877.3 nCPM)
- TACSTD2: (cell type enhanced, 2063.6 nCPM)
- KRT17: (cell type enhanced, 1467.2 nCPM)
- NIFK: (cell type enhanced, 172.8 nCPM)
- TRIM7: (cell type enhanced, 101.3 nCPM)
- AQP3: (cell type enhanced, 3864.2 nCPM)
- TOP1MT: (cell type enhanced, 53.7 nCPM)
- SSRP1: (cell type enhanced, 186.8 nCPM)
- BAK1: (cell type enhanced, 41.3 nCPM)
- MKI67: (cell type enhanced, 115.3 nCPM)
- FSCN1: (cell type enhanced, 211.5 nCPM)
- MRPL58: (cell type enhanced, 92.8 nCPM)
- CDCA8: (cell type enhanced, 31.2 nCPM)
- RPL4: (cell type enhanced, 3105.4 nCPM)
- RPL14: (cell type enhanced, 5342.7 nCPM)
- RRP7A: (cell type enhanced, 142.1 nCPM)
- TUFM: (cell type enhanced, 529.6 nCPM)
- CDK1: (cell type enhanced, 88.1 nCPM)
- MRPL9: (cell type enhanced, 125.5 nCPM)
- LSM4: (cell type enhanced, 389.5 nCPM)
- SACK1C: (cell type enhanced, 46.1 nCPM)
- ZNF593 (zinc finger protein 593): (cell type enhanced, 225.8 nCPM)
- ETV7: (cell type enhanced, 16.5 nCPM)
- SLC25A5: (cell type enhanced, 1847.6 nCPM)
- DLK2: (cell type enhanced, 34.8 nCPM)
- ZNF750: (cell type enhanced, 116.1 nCPM)
- LRRC8A (leucine rich repeat containing 8 VRAC subunit A): (cell type enhanced, 180.1 nCPM)
- CKMT1A: (cell type enhanced, 74.0 nCPM)
- EIF4EBP1: (cell type enhanced, 492.6 nCPM)
- PHF19: (cell type enhanced, 63.3 nCPM)
- CDCP1: (cell type enhanced, 179.2 nCPM)
- TRIAP1: (cell type enhanced, 91.3 nCPM)
- MOXD1: (cell type enhanced, 92.9 nCPM)
- CDCA5: (cell type enhanced, 31.1 nCPM)
- SLC6A9: (cell type enhanced, 34.9 nCPM)
- MRPL4: (cell type enhanced, 233.4 nCPM)
- RPL19: (cell type enhanced, 9460.9 nCPM)
- RPL32: (cell type enhanced, 11301.9 nCPM)
- RPP40: (cell type enhanced, 42.2 nCPM)
- RPL22L1: (cell type enhanced, 806.6 nCPM)
- DDX39A: (cell type enhanced, 179.1 nCPM)
- C1QBP: (cell type enhanced, 790.0 nCPM)
- RPS16: (cell type enhanced, 7378.6 nCPM)
- PLA2G4E: (cell type enhanced, 19.7 nCPM)
- GSTP1: (cell type enhanced, 7640.2 nCPM)
- VSNL1: (cell type enhanced, 242.5 nCPM)
- EDAR: (cell type enhanced, 13.4 nCPM)
- SF3B5: (cell type enhanced, 564.1 nCPM)
- P2RY2: (cell type enhanced, 29.9 nCPM)
- ATP5PO: (cell type enhanced, 774.3 nCPM)
- APRT: (cell type enhanced, 848.3 nCPM)
- MELK: (cell type enhanced, 43.0 nCPM)
- MZT2A: (cell type enhanced, 421.6 nCPM)
- RPL23A: (cell type enhanced, 6271.3 nCPM)
- UQCC4: (cell type enhanced, 62.2 nCPM)
- SERPINB5: (cell type enhanced, 608.3 nCPM)
- ARL4D: (cell type enhanced, 198.1 nCPM)
- CA12: (cell type enhanced, 377.9 nCPM)
- DOHH: (cell type enhanced, 50.3 nCPM)
- TAX1BP3: (cell type enhanced, 338.3 nCPM)
- AKR1C2: (cell type enhanced, 173.7 nCPM)
- ACAT2: (cell type enhanced, 184.4 nCPM)
- RPL12: (cell type enhanced, 8725.9 nCPM)
- PSME2: (cell type enhanced, 448.9 nCPM)
- DUSP7: (cell type enhanced, 57.9 nCPM)
- RPUSD1: (cell type enhanced, 35.8 nCPM)
- DSC3: (cell type enhanced, 506.0 nCPM)
- NMU: (group enriched, 344.3 nCPM)
- RPS6KB2: (cell type enhanced, 161.3 nCPM)
- GPC1: (cell type enhanced, 101.9 nCPM)
- BRMS1: (cell type enhanced, 129.2 nCPM)
- MPZL2: (cell type enhanced, 351.1 nCPM)
- CCNA2: (cell type enhanced, 51.3 nCPM)
- TENT5B: (cell type enhanced, 79.3 nCPM)
- ATP5F1A: (cell type enhanced, 785.0 nCPM)
- POLR1G: (cell type enhanced, 47.5 nCPM)
- RPS2: (cell type enhanced, 15789.8 nCPM)
- TINCR: (cell type enhanced, 99.8 nCPM)
- KRT16: (cell type enhanced, 1830.8 nCPM)
- SIM2: (cell type enhanced, 88.5 nCPM)
- HSD17B10: (cell type enhanced, 262.8 nCPM)
- PSMG3: (cell type enhanced, 138.7 nCPM)
- INKA1: (cell type enhanced, 55.6 nCPM)
- CDCA7: (cell type enhanced, 48.7 nCPM)
- TRUB2: (cell type enhanced, 76.5 nCPM)
- PRMT1: (cell type enhanced, 279.4 nCPM)
- PCNA: (cell type enhanced, 217.0 nCPM)
- FOXN1: (cell type enhanced, 24.2 nCPM)
- RPL27A: (cell type enhanced, 7317.0 nCPM)
- UBE2L6: (cell type enhanced, 106.0 nCPM)
- JUP: (cell type enhanced, 688.2 nCPM)
- AURKB (aurora kinase B): (cell type enhanced, 59.6 nCPM)
- CENPN: (cell type enhanced, 78.6 nCPM)
- SAC3D1: (cell type enhanced, 67.2 nCPM)
- PIF1: (cell type enhanced, 12.1 nCPM)
- ATP5PD: (cell type enhanced, 687.4 nCPM)
- PAFAH1B3: (cell type enhanced, 164.8 nCPM)
- HOXA2: (cell type enhanced, 4.2 nCPM)
- FABP5: (cell type enhanced, 7537.5 nCPM)
- HSPB1: (cell type enhanced, 10114.9 nCPM)
- GPR157: (cell type enhanced, 80.8 nCPM)
- NLE1: (cell type enhanced, 23.6 nCPM)
- GPR15LG: (cell type enhanced, 399.7 nCPM)
- IMP4: (cell type enhanced, 143.3 nCPM)
- CHCHD4: (cell type enhanced, 42.4 nCPM)
- PA2G4: (cell type enhanced, 473.1 nCPM)
- MGST2: (cell type enhanced, 479.5 nCPM)
- PKP1: (group enriched, 402.7 nCPM)
- MT1X (metallothionein 1X): (cell type enhanced, 1306.6 nCPM)
- CLTB: (cell type enhanced, 952.5 nCPM)
- CD82: (cell type enhanced, 268.7 nCPM)
- SRD5A1: (cell type enhanced, 186.0 nCPM)
- PKP3 (plakophilin 3): (cell type enhanced, 314.4 nCPM)
- PAK6: (cell type enhanced, 33.9 nCPM)
- NHLH2: (cell type enhanced, 7.4 nCPM)
- PKMYT1: (cell type enhanced, 24.1 nCPM)
- ATP5F1B: (cell type enhanced, 1127.5 nCPM)
- YDJC: (cell type enhanced, 83.0 nCPM)
- KREMEN2: (cell type enhanced, 6.9 nCPM)
- KCNK7: (cell type enhanced, 53.0 nCPM)
- PTGES2 (prostaglandin E synthase 2): (cell type enhanced, 123.4 nCPM)
- ZWINT: (cell type enhanced, 91.9 nCPM)
- TROAP: (cell type enhanced, 49.6 nCPM)
- AP1S1: (cell type enhanced, 147.3 nCPM)
- FADD: (cell type enhanced, 51.3 nCPM)
- ENSG00000289700: (cell type enhanced, 24.7 nCPM)
- TICRR: (cell type enhanced, 16.3 nCPM)
- GPNMB: (cell type enhanced, 159.6 nCPM)
- DPH2: (cell type enhanced, 28.2 nCPM)
- CDH3: (cell type enhanced, 202.2 nCPM)
- RPS5: (cell type enhanced, 6655.4 nCPM)
- ORC6 (origin recognition complex subunit 6): (cell type enhanced, 36.6 nCPM)
- RPS20: (cell type enhanced, 5020.0 nCPM)
- THOC7: (cell type enhanced, 311.2 nCPM)
- ADAMTSL5: (cell type enhanced, 9.5 nCPM)
- EFNA3: (cell type enhanced, 33.0 nCPM)
- AHNAK2: (cell type enhanced, 108.3 nCPM)
- RPS14: (cell type enhanced, 11350.9 nCPM)
- CAPG: (cell type enhanced, 355.0 nCPM)
- TIMM8A: (cell type enhanced, 62.9 nCPM)
- RPS27A: (cell type enhanced, 10094.9 nCPM)
- NUDT1: (cell type enhanced, 175.1 nCPM)
- PITX1: (cell type enhanced, 919.0 nCPM)
- NR2C2AP: (cell type enhanced, 58.2 nCPM)
- DTYMK: (cell type enhanced, 161.6 nCPM)
- SLC25A10: (cell type enhanced, 68.5 nCPM)
- BOP1: (cell type enhanced, 71.9 nCPM)
- CYC1: (cell type enhanced, 706.9 nCPM)
- FBL: (cell type enhanced, 376.8 nCPM)
- TOMM40: (cell type enhanced, 250.8 nCPM)
- PAICS: (cell type enhanced, 184.0 nCPM)
- CCL20: (cell type enhanced, 329.4 nCPM)
- PRRG4: (cell type enhanced, 195.5 nCPM)
- RAET1G: (cell type enhanced, 15.0 nCPM)
- ISOC2: (cell type enhanced, 200.2 nCPM)
- IMP3: (cell type enhanced, 228.9 nCPM)
- BLOC1S2: (cell type enhanced, 161.5 nCPM)
- PRDX1: (cell type enhanced, 2324.3 nCPM)
- NPPC: (cell type enhanced, 28.5 nCPM)
- NDUFS7: (cell type enhanced, 515.1 nCPM)
- TYMS: (cell type enhanced, 111.6 nCPM)
- TIMM13: (cell type enhanced, 716.7 nCPM)
- BCS1L: (cell type enhanced, 43.0 nCPM)
- TUBA1B: (cell type enhanced, 1765.6 nCPM)
- MCM7: (cell type enhanced, 117.5 nCPM)
- RHOV: (cell type enhanced, 533.8 nCPM)
- BIRC5: (cell type enhanced, 169.3 nCPM)
- SFN: (group enriched, 4503.0 nCPM)
- PPIH: (cell type enhanced, 144.7 nCPM)
- PLK1: (cell type enhanced, 41.5 nCPM)
- KIF18B: (cell type enhanced, 16.3 nCPM)
- PDLIM4: (cell type enhanced, 151.6 nCPM)
- COMTD1: (cell type enhanced, 379.4 nCPM)
- ALDH3A1: (cell type enhanced, 645.5 nCPM)
- H1-1: (cell type enhanced, 29.5 nCPM)
- TRIM47: (cell type enhanced, 59.8 nCPM)
- OTOP3 (otopetrin 3): (cell type enhanced, 14.7 nCPM)
- CENPW: (cell type enhanced, 259.1 nCPM)
- TSPO (translocator protein): (cell type enhanced, 1663.5 nCPM)
- ADH7: (cell type enhanced, 244.6 nCPM)
- ATAD3A: (cell type enhanced, 62.1 nCPM)
- BARX2: (cell type enhanced, 193.1 nCPM)
- UCHL3: (cell type enhanced, 133.3 nCPM)
- GINS2: (cell type enhanced, 66.1 nCPM)
- ZDHHC12: (cell type enhanced, 190.2 nCPM)
- CBLC: (cell type enhanced, 84.4 nCPM)
- SPR (sepiapterin reductase): (cell type enhanced, 55.3 nCPM)
- RIN1 (Ras and Rab interactor 1): (cell type enhanced, 54.6 nCPM)
- DSG3: (group enriched, 1625.9 nCPM)
- EXOSC5: (cell type enhanced, 84.6 nCPM)
- ITPRIP: (cell type enhanced, 207.5 nCPM)
- CKMT1B: (cell type enhanced, 63.5 nCPM)
- TRIM29: (cell type enhanced, 674.8 nCPM)
- FDXR: (cell type enhanced, 82.7 nCPM)
- RRP1: (cell type enhanced, 87.0 nCPM)
- H2AZ1: (cell type enhanced, 1905.9 nCPM)
- SACK1B: (cell type enhanced, 128.0 nCPM)
- RPL29: (cell type enhanced, 8164.2 nCPM)
- NOB1: (cell type enhanced, 159.9 nCPM)
- STARD5: (cell type enhanced, 27.4 nCPM)
- BTF3: (cell type enhanced, 2528.0 nCPM)
- BMP7: (cell type enhanced, 83.6 nCPM)
- TIMM8B: (cell type enhanced, 412.2 nCPM)
- DSC2: (cell type enhanced, 337.3 nCPM)
- CYP2C18 (cytochrome P450 family 2 subfamily C member 18): (cell type enhanced, 2.8 nCPM)
- NIPAL4: (cell type enhanced, 19.6 nCPM)
- CDC42EP1: (cell type enhanced, 129.7 nCPM)
- MRPS34 (mitochondrial ribosomal protein S34): (cell type enhanced, 406.8 nCPM)
- MRPL51: (cell type enhanced, 607.8 nCPM)
- GBP6: (group enriched, 474.7 nCPM)
- EIF5AL1: (cell type enhanced, 34.1 nCPM)
- THBD: (cell type enhanced, 90.5 nCPM)
- KIF14: (cell type enhanced, 31.6 nCPM)
- EIF3I: (cell type enhanced, 469.2 nCPM)
- MDFI: (cell type enhanced, 48.0 nCPM)
- DDX28: (cell type enhanced, 24.9 nCPM)
- PLEKHN1: (cell type enhanced, 42.0 nCPM)
- CCDC137 (coiled-coil domain containing 137): (cell type enhanced, 92.7 nCPM)
- NOTCH3: (cell type enhanced, 100.5 nCPM)
- TSLP: (cell type enhanced, 34.1 nCPM)
- SYTL1: (cell type enhanced, 222.8 nCPM)
- RPL31: (cell type enhanced, 5392.4 nCPM)
- CRABP2: (group enriched, 1650.7 nCPM)
- NSG1: (cell type enhanced, 124.3 nCPM)
- HMBS: (cell type enhanced, 54.6 nCPM)
- CBR1: (cell type enhanced, 683.6 nCPM)
- TRIP6: (cell type enhanced, 174.4 nCPM)
- LYPD3: (cell type enhanced, 1138.2 nCPM)
- PGD: (cell type enhanced, 519.1 nCPM)
- RPL8: (cell type enhanced, 9307.1 nCPM)
- RPL7A (ribosomal protein L7a): (cell type enhanced, 7552.9 nCPM)
- BYSL: (cell type enhanced, 42.0 nCPM)
- GJB3: (group enriched, 189.9 nCPM)
- ALOX15B: (cell type enhanced, 46.9 nCPM)
- RASSF10 (Ras association domain family member 10): (cell type enhanced, 33.4 nCPM)
- SRM: (cell type enhanced, 222.2 nCPM)
- ZNF296: (cell type enhanced, 25.8 nCPM)
- CLEC2B: (cell type enhanced, 225.1 nCPM)
- TOMM22: (cell type enhanced, 367.6 nCPM)
- HAS3: (cell type enhanced, 79.2 nCPM)
- RARG (retinoic acid receptor gamma): (cell type enhanced, 112.4 nCPM)
- SSNA1: (cell type enhanced, 293.1 nCPM)
- IPPK: (cell type enhanced, 89.6 nCPM)
- RPL13A: (cell type enhanced, 14660.5 nCPM)
- TMPRSS4: (cell type enhanced, 272.7 nCPM)
- MAD2L1: (cell type enhanced, 77.2 nCPM)
- FKBP4: (cell type enhanced, 242.0 nCPM)
- S100A2: (cell type enhanced, 20239.3 nCPM)
- THOC6: (cell type enhanced, 75.7 nCPM)
- NCBP2AS2: (cell type enhanced, 113.1 nCPM)
- ATP5F1D (ATP synthase F1 subunit delta): (cell type enhanced, 1232.1 nCPM)
- HMGA1: (cell type enhanced, 594.6 nCPM)
- TPX2: (cell type enhanced, 64.2 nCPM)
- ID1: (cell type enhanced, 1134.7 nCPM)
- FABP12: (cell type enhanced, 47.9 nCPM)
- NIP7: (cell type enhanced, 77.7 nCPM)
- GPATCH4: (cell type enhanced, 122.1 nCPM)
- EFNB1: (cell type enhanced, 74.7 nCPM)
- CLCA2: (cell type enhanced, 217.0 nCPM)
- IFRD2: (cell type enhanced, 113.2 nCPM)
- ALDH3A2: (cell type enhanced, 250.4 nCPM)
- CDC20 (cell division cycle 20): (cell type enhanced, 131.2 nCPM)
- NACA: (cell type enhanced, 4475.5 nCPM)
- MRPL36: (cell type enhanced, 220.8 nCPM)
- SLC39A2: (cell type enhanced, 14.9 nCPM)
- NDUFAB1: (cell type enhanced, 492.7 nCPM)
- PKM: (cell type enhanced, 1726.6 nCPM)
- POP7: (cell type enhanced, 135.8 nCPM)
- RFC5: (cell type enhanced, 42.3 nCPM)
- PPP1CA: (cell type enhanced, 411.7 nCPM)
- ANAPC15: (cell type enhanced, 143.0 nCPM)
- NUDT8: (cell type enhanced, 193.6 nCPM)
- SHMT2: (cell type enhanced, 122.5 nCPM)
- CYP4F12: (cell type enhanced, 43.8 nCPM)
- CDCA4 (cell division cycle associated 4): (cell type enhanced, 93.8 nCPM)
- HSPBP1: (cell type enhanced, 90.7 nCPM)
- NDUFAF8: (cell type enhanced, 276.5 nCPM)
- TXN: (cell type enhanced, 4687.0 nCPM)
- TEDC1: (cell type enhanced, 22.6 nCPM)
- FOXE1: (cell type enhanced, 6.1 nCPM)
- HR: (cell type enhanced, 32.4 nCPM)
- HINT1: (cell type enhanced, 2165.4 nCPM)
- PCSK9: (cell type enhanced, 7.8 nCPM)
- SNRPD2: (cell type enhanced, 1041.9 nCPM)
- S1PR5: (cell type enhanced, 23.3 nCPM)
- RGMA (repulsive guidance molecule BMP co-receptor a): (cell type enhanced, 64.7 nCPM)
- UQCRC1: (cell type enhanced, 469.2 nCPM)
- EIF3K: (cell type enhanced, 1055.1 nCPM)
- EPN3: (cell type enhanced, 31.7 nCPM)
- CIAO2B: (cell type enhanced, 503.9 nCPM)
- ARHGEF19: (cell type enhanced, 23.4 nCPM)
- S100A11: (cell type enhanced, 6382.9 nCPM)
- PSMA7: (cell type enhanced, 1107.4 nCPM)
- KRT14: (group enriched, 8944.1 nCPM)
- NXPH4: (cell type enhanced, 10.8 nCPM)
- CKAP2L: (cell type enhanced, 31.2 nCPM)
- TMEM14A: (cell type enhanced, 261.2 nCPM)
- SLC25A6: (cell type enhanced, 1951.9 nCPM)
- EEF1B2: (cell type enhanced, 2359.3 nCPM)
- NQO1: (cell type enhanced, 347.8 nCPM)
- PLEKHG5: (cell type enhanced, 35.0 nCPM)
- SGO1: (cell type enhanced, 34.9 nCPM)
- PSMB6: (cell type enhanced, 582.2 nCPM)
- DCTPP1: (cell type enhanced, 169.7 nCPM)
- RANBP1: (cell type enhanced, 629.8 nCPM)
- TPI1: (cell type enhanced, 1694.7 nCPM)
- MRPL11: (cell type enhanced, 259.2 nCPM)
- GGCT: (cell type enhanced, 302.6 nCPM)
- SMIM29: (cell type enhanced, 73.7 nCPM)
- UQCC3 (ubiquinol-cytochrome c reductase complex assembly factor 3): (cell type enhanced, 183.8 nCPM)
- NUBP2: (cell type enhanced, 129.1 nCPM)
- RNF126: (cell type enhanced, 175.9 nCPM)
- ADORA2B: (cell type enhanced, 47.4 nCPM)
- CD9 (CD9 molecule): (cell type enhanced, 1957.6 nCPM)
- TMEM109: (cell type enhanced, 132.5 nCPM)
- ABTB3: (cell type enhanced, 310.0 nCPM)
